GO term: ribosomal large subunit biogenesis
Species: Homo sapiens
Database: Gene Ontology annotations
Description: A cellular process that results in the biosynthesis of constituent macromolecules, assembly, and arrangement of constituent parts of a large ribosomal subunit; includes transport to the sites of protein synthesis.
Identifier: GO:0042273
Synonyms: ribosomal large subunit biogenesis and assembly
Parent terms: is a ribonucleoprotein complex biogenesis; part of ribosome biogenesis
Child terms with annotated genes: ribosomal large subunit assembly (30); maturation of LSU-rRNA (34)
Aspect: biological process
Evidence codes: IBA biological aspect of ancestor; IC inferred by curator; IDA direct assay; IEA electronic annotation; IMP mutant phenotype; ISS sequence or structural similarity; NAS non-traceable author statement

Genes annotated directly (28):
- AFG2A (AAA ATPase AFG2A): involved in, IDA PMID:35354024; IBA
- AFG2B (AAA ATPase AFG2B): involved in, IDA PMID:35354024
- AIRIM (AFG2 interacting ribosome maturation factor): involved in, IDA PMID:35354024
- BOP1 (BOP1 ribosomal biogenesis factor): involved in, NAS PMID:24120868; IEA
- CINP (cyclin dependent kinase 2 interacting protein): involved in, IDA PMID:35354024
- EIF6 (eukaryotic translation initiation factor 6): involved in, IEA
- GTF3A (general transcription factor IIIA): involved in, IMP PMID:24120868
- GTPBP4 (GTP binding protein 4): involved in, IDA PMID:32669547; IBA
- HEATR3 (HEAT repeat containing 3): involved in, IMP PMID:35213692; IBA
- LTO1 (LTO1 maturation factor of ABCE1): involved in, IMP PMID:23318452
- MALSU1 (mitochondrial assembly of ribosomal large subunit 1): involved in, IMP PMID:22238376
- NOP2 (NOP2 nucleolar protein): involved in, IDA PMID:36161484
- NVL (nuclear VCP like): involved in, IDA PMID:26166824; IMP PMID:26456651
- PAK1IP1 (PAK1 interacting protein 1): involved in, IMP PMID:24120868
- PES1 (pescadillo ribosomal biogenesis factor 1): involved in, IC PMID:16738141; IC PMID:17353269; NAS PMID:24120868; IEA
- RPF2 (ribosome production factor 2 homolog): involved in, IMP PMID:24120868
- RPL11 (ribosomal protein L11): involved in, IMP PMID:18697920
- RPL14 (ribosomal protein L14): involved in, IMP PMID:18697920; IBA
- RPL26 (ribosomal protein L26): involved in, IMP PMID:18697920
- RPL35A (ribosomal protein L35a): involved in, IMP PMID:18697920; IBA
- RPL5 (ribosomal protein L5): involved in, IMP PMID:18697920
- RPL7 (ribosomal protein L7): involved in, IMP PMID:18697920
- RRS1 (regulator of ribosome synthesis 1): involved in, IMP PMID:24120868; IBA
- SDAD1 (SDA1 domain containing 1): involved in, IEA; ISS; IBA
- TMA16 (translation machinery associated 16 homolog): involved in, IDA PMID:32669547
- WDR12 (WD repeat domain 12): involved in, IC PMID:16043514; IC PMID:17353269; NAS PMID:24120868; IEA
- WDR74 (WD repeat domain 74): involved in, IMP PMID:26456651; IEA; IBA
- ZNF622 (zinc finger protein 622): involved in, IDA PMID:33711283; IBA; IEA

Genes annotated directly: involved in, IBA (8):
EBNA1BP2, MRTO4, NIP7, NOC2L, NOP16, NPM1, RSL24D1, SURF6

Complexes and other annotated entities (1):
- PeBoW complex: involved in, NAS PMID:24120868

Further genes annotated to more specific terms (46):
- BRIX1 (biogenesis of ribosomes BRX1)
- DDX18 (DEAD-box helicase 18)
- DDX28 (DEAD-box helicase 28)
- DDX54 (DEAD-box helicase 54)
- DDX55 (DEAD-box helicase 55)
- DHX30 (DExH-box helicase 30)
- FASTKD2 (FASTK mitochondrial RNA regulator 2)
- FTSJ3 (FtsJ RNA 2'-O-methyltransferase 3)
- GTPBP10 (GTP binding protein 10)
- GTPBP6 (GTP binding protein 6)
- GTPBP8 (GTP binding protein 8)
- LAS1L (LAS1 like ribosome biogenesis factor)
- MAK16 (MAK16 homolog)
- MDN1 (midasin AAA ATPase 1)
- MIEF1 (mitochondrial elongation factor 1)
- MRM2 (mitochondrial rRNA methyltransferase 2)
- MRM3 (mitochondrial rRNA methyltransferase 3)
- MTERF4 (mitochondrial transcription termination factor 4)
- MTG1 (mitochondrial ribosome associated GTPase 1)
- MTG2 (mitochondrial ribosome associated GTPase 2)
- NDUFAB1 (NADH:ubiquinone oxidoreductase subunit AB1)
- NOL9 (nucleolar protein 9)
- NOP53 (NOP53 ribosome biogenesis factor)
- NSA2 (NSA2 ribosome biogenesis factor)
- NSUN2 (NOP2/Sun RNA methyltransferase 2)
- NSUN4 (NOP2/Sun RNA methyltransferase 4)
- PELP1 (proline, glutamate and leucine rich protein 1)
- PPAN (peter pan homolog)
- RBM34 (RNA binding motif protein 34)
- RCC1L (RCC1 like)
- RPF1 (ribosome production factor 1 homolog)
- RPL10L (ribosomal protein L10 like)
- RPL35 (ribosomal protein L35)
- RPL37 (ribosomal protein L37)
- RPL7A (ribosomal protein L7a)
- RPL7L1 (ribosomal protein L7 like 1)
- RRP15 (ribosomal RNA processing 15 homolog)
- SENP3 (SUMO specific peptidase 3)
- TEX10 (testis expressed 10)
- TRMT112 (tRNA methyltransferase activator subunit 11-2)
- TSR2 (TSR2 ribosome maturation factor)
- TUFM (Tu translation elongation factor, mitochondrial)
- URB1 (URB1 ribosome biogenesis factor)
- WDR18 (WD repeat domain 18)
- ZNHIT3 (zinc finger HIT-type containing 3)
- ZNHIT6 (zinc finger HIT-type containing 6)
